Disease: Hypertensive Nephrosclerosis
Species: Homo sapiens
Database: Rat Genome Database disease ontology annotations
Description: Fibrosis of the kidney caused by chronic hypertension.
Identifier: DOID:9002721
Synonyms: HTNS
Parent terms: is a nephrosclerosis
Evidence codes: IEP expression pattern; ISO sequence orthology

Genes annotated directly (3):
- ACE (angiotensin I converting enzyme): severity, IEP PMID:21346373 | treatment, ISO PMID:10580398
- ACE2 (angiotensin converting enzyme 2): severity, IEP PMID:21346373
- MIR214 (microRNA 214): IEP PMID:30049682
